# BV173 HAEMATOPOIETIC AND LYMPHOID TISSUE

Organism: Homo sapiens
Source: Enrichr library Cancer Cell Line Encyclopedia
Set type: genes highly expressed in a cancer cell line relative to other lines
Resource: https://portals.broadinstitute.org/ccle/home

Genes (356):
ABCD4, ABHD18, ACAP1, ACVR2B, ADAT2, AFDN, AFF3, AFG2A, AGER, AGPAT4-IT1, AMT, ANKRD13D, ANKZF1, AOC2, APBB3, APOL4, ARFGEF1, ARHGAP19, ARHGEF7, ARID5B, ARRDC2, ATAD5, ATF6B, ATF7IP2, ATG16L2,
ATP1A3, ATP2A1, ATP6AP1L, ATXN2L, BANK1, BBC3, BRF2, BTN3A1, C1orf35, C1QTNF12, C8orf44, CARINH, CARMIL2, CCDC174, CCDC62, CCDC93, CD19, CD22, CD300LG, CD33, CD52, CD69, CDADC1, CDK18, CDT1,
CELF1, CEP152, CHIC1, CHRNE, CIAO3, CISH, CLEC2B, CLEC4A, CLK1, CLK3, CNBP, CNOT8, COPS5, COQ8A, CORO7, CPNE7, CPSF1, CPXM1, CRACR2A, CRADD, CUL9, DAGLB, DCAF17, DCTN4, DDB2,
DDO, DDX31, DENND1B, DENND3, DERL3, DGKD, DIP2A, DISC1, DNMT3A, DNTT, DOT1L, DPEP2, DPY19L1P1, DYRK3, EIF3H, ELFN1, ELK4, ENAM, ERG, EZH1, FAM193B, FAM209B, FBXW4P1, FLT3, FLT4,
FNBP4, FOXJ3, FUT7, GAB1, GAB2, GABRA4, GBP4, GGT5, GH1, GID4, GIMAP1, GIMAP4, GNB1L, GNG7, GOLGA7, GPCPD1, GPR61, GPR63, GPR78, GRK1, GRK2, GTPBP1, GUSBP11, H1-5, H3C3,
H3C7, H4C7, HAR1A, HCG26, HCG27, HDAC5, HLX, HMHB1, HMX2, HOOK3, HPS4, HSF1, IGHMBP2, IGKC, IGLL1, IKBKB, IKZF2, IRAG2, JCHAIN, KAT6A, KCNA5, KCNK12, KCNK9, KCNN2, KLC4,
KLHL17, KLRF1, KRTAP9-3, LAT2, LCN10, LCN8, LDB3, LEMD3, LENG8, LETMD1, LINC00427, LINC02210, LINC02878, LMBR1L, LOC100128374, LOC100128590, LOC100129104, LOC100129427, LOC100129617, LOC100130458, LOC100130503, LOC100130691, LOC100130964, LOC100505801, LOC100506425,
LOC100506526, LOC100506559, LOC100506914, LOC100506972, LOC100507043, LOC100507468, LOC100507493, LOC100652740, LOC100652798, LOC100652904, LOC155060, LOC390940, LOC643733, LOC648691, LOC728175, LPAR6, LRIG2, LRP5L, LRRC70, LRRC8C, LTB4R2, LY86, MAN2A2, MAN2C1, MAPK8IP3,
MATK, MDM2, MED30, MEF2D, MKRN1, MMP11, MPIG6B, MTUS2, MYLK3, MYO18B, MYO1H, N4BP2L1, NAA25, NDUFB4, NEIL1, NELFA, NIBAN3, NIPSNAP3B, NKD2, NKG7, NME8, NOD1, NSD3, OR51I2, OR7D2,
OSCAR, OVGP1, PABIR3, PARP15, PARP16, PCGEM1, PDE7A, PEX2, PHTF2, PIDD1, PIF1, PIK3CD, PIKFYVE, PITPNM2, PLCB2, PLD6, PLPBP, POLH, POLR2A, POU2F1, PRKDC, PTP4A3, PTTG2, PXT1, R3HCC1L,
RAD52, RAG1, RBM15, RBM22, RBM33, RBM5, REXO6P, RFPL3S, RHPN1, RIC1, RNF169, RP11-165H20.1, RPA4, RPAIN, RPL31, RRN3P3, RUNX1, SAXO4, SCARF1, SCARNA17, SESN1, SETD5, SETDB1, SGSM3, SLC17A9,
SLC22A16, SLC25A42, SLC25A53, SLC2A11, SLC39A12, SNHG29, SNHG7, SNORA72, SNRPA, SNRPE, SNX2, SNX5, SOCS2, SPACDR, SPIDR, SPINDOC, SPNS3, SRGAP2, SRMS, SSH2, STARD9, STH, SUN5, SYNE3, TAF5L,
TAGAP, TAPT1, TAS2R5, TASL, TBC1D15, TBC1D22B, TBX21, TBXA2R, TCF3, TCL1A, TCP11L2, TEC, TERF1, TERT, TEX29, TFEC, THAP3, TICRR, TMEM235, TMEM68, TNFRSF1B, TONSL, TRAF6, TRAPPC9, TSPOAP1,
TTBK2, TTC7A, UBE2W, UBR5, UHRF2, UNKL, UTP23, VPREB1, VPREB3, VWCE, XK, XYLT1, YPEL1, ZBTB48, ZCCHC7, ZDHHC8, ZFYVE9, ZGRF1, ZHX1-C8orf76, ZKSCAN8, ZMYND12, ZNF22-AS1, ZNF34, ZNF473CR, ZNF496,
ZNF527, ZNF548, ZNF696, ZNF74, ZNF785, ZUP1
